Organism: Homo sapiens
Source: Harmonizome dataset PFOCR Pathway Figure Associations 2024
Set type: pathway
Association: protein-pathway associations extracted from figures in published literature
Measurement: association by literature curation

Genes (17):
- AMH (anti-Mullerian hormone)
- CBX2 (chromobox 2)
- DHH (desert hedgehog signaling molecule)
- DMRT1 (doublesex and mab-3 related transcription factor 1)
- EMX2 (empty spiracles homeobox 2)
- FGF9 (fibroblast growth factor 9)
- FOXL2 (forkhead box L2)
- GATA4 (GATA binding protein 4)
- LHX9 (LIM homeobox 9)
- NR5A1 (nuclear receptor subfamily 5 group A member 1)
- PBX1 (PBX homeobox 1)
- PTGDS (prostaglandin D2 synthase)
- RSPO1 (R-spondin 1)
- SOX9 (SRY-box transcription factor 9)
- SRY (sex determining region Y)
- WNT4 (Wnt family member 4)
- WT1 (WT1 transcription factor)

Set: PMC2948663__F1
Molecular and genetic events in mammalian sex determination and differentiation (Pathway Figure Optical Character Recognition, )
Study: PMC2948663
Link: https://pfocr.wikipathways.org/figures/PMC2948663__F1.html
